Organism: Rattus norvegicus
Source: Gene Ontology annotations
Aspect: biological process
Evidence codes: IEA electronic annotation; ISO sequence orthology

Genes annotated directly (4):
- Rplp1 (ribosomal protein lateral stalk subunit P1): involved in, IEA
- Neurog1 (neurogenin 1): involved in, IEA; ISO
- Tifab (TIFA inhibitor): involved in, ISO
- LOC100360522 (ribosomal protein P1-like): involved in, IEA

GO term: negative regulation of saliva secretion
Any process that stops, prevents or reduces the frequency, rate or extent of saliva secretion.
Identifier: GO:1905747
Synonyms: down regulation of saliva secretion; down regulation of salivation; down-regulation of saliva secretion; down-regulation of salivation; downregulation of saliva secretion; downregulation of salivation
Parent terms: is a regulation of saliva secretion; is a negative regulation of secretion; is a negative regulation of digestive system process
Regulates: negatively regulates saliva secretion
